Panel: Prepair 500+ (part 1 of 3)
Species: Homo sapiens
Database: PanelApp Australia gene panels (green: diagnostic grade; amber: borderline; red: low evidence)
Description: This panel is a subset of the prepair 1000+ panel that was originally developed as part of the Australian Reproductive Genetic Carrier Screening Research Project, also known as Mackenzie’s Mission (Kirk et al 2020; PMID: 32678339). It has been further revised by Victorian Clinical Genetics Services based on research findings and experience of the clinical and laboratory teams. Genes included are associated with conditions that have an onset in childhood, are able to be screened using existing technology, have a severe impact on the affected individual, and have limited and/or burdensome treatment. Genes associated with treatable conditions are only included if the conditions are not covered by newborn screening in Australia. Please note only Green genes are analysed and reported.
Parent terms: is a Screening

Genes on the panel (629):
- PEX12: green, (biallelic; Peroxisome biogenesis disorder 3A (Zellweger), MIM#614859; Peroxisome biogenesis disorder 3B, MIM#266510)
- EPG5: green, (biallelic; Vici syndrome MIM# 242840) PMID:23222957 PMID:26917586
- TCTN3: green, (biallelic; Joubert syndrome 18, MIM# 614815; MONDO:0013896) PMID:22883145 PMID:32139166
- INPP5E (inositol polyphosphate-5-phosphatase E): green, (biallelic; Joubert syndrome 1, MIM# 213300; MONDO:0008944) PMID:19668216 PMID:32139166
- L2HGDH: green, (biallelic; L-2-hydroxyglutaric aciduria, MIM#236792) PMID:39262645 PMID:10399870
- ABCB11: green, (biallelic; Cholestasis, progressive familial intrahepatic 2, 601847 (3))
- NDUFAF2: green, (biallelic; Mitochondrial complex I deficiency, nuclear type 10, MIM#618233) PMID:38419071
- LIPA: green, (biallelic; Wolman disease, MIM#620151; Cholesteryl ester storage disease, MIM#278000) PMID:28374935 PMID:11487567
- PEX26: green, (biallelic; Peroxisome biogenesis disorder 7A (Zellweger) - MIM#614872, MONDO:0013938; Peroxisome biogenesis disorder 7B - MIM#614873, MONDO:0013939) PMID:12717447 PMID:15858711
- NPC2: green, (biallelic; Niemann-pick disease, type C2, MIM#607625) PMID:29625568 PMID:17470133
- CYBA: green, (biallelic; Chronic granulomatous disease 4 MIM#233690) PMID:22876374
- SEC23B: green, (biallelic; Dyserythropoietic anemia, congenital, type II MIM#224100) PMID:19561605 PMID:19621418
- TECPR2: green, (biallelic; Neuropathy, hereditary sensory and autonomic, type IX, with developmental delay, MIM#615031) PMID:23176824 PMID:35130874
- CYP7B1: green, (biallelic; Bile acid synthesis defect, congenital, 3, MIM#613812; Spastic paraplegia 5A, MIM#270800) PMID:9802883 PMID:18252231
- USH1C: green, (biallelic; Usher syndrome, type 1C MIM# 276904, MONDO:0010171) PMID:31858762 PMID:10973247
- CCDC39: green, (biallelic; Ciliary dyskinesia, primary, 14 MIM#613807) PMID:21131972
- NNT: green, (biallelic; Glucocorticoid deficiency 4, with or without mineralocorticoid deficiency MIM#614736; MONDO:0013874) PMID:37352919 PMID:26548497
- CRB1: green, (biallelic; Leber congenital amaurosis 8, MIM#613835) PMID:11231775 PMID:11389483
- CNGB3: green, (biallelic; Achromatopsia 3 MIM#262300) PMID:17265047 PMID:28795510
- ALPL: green, (biallelic; Hypophosphatasia, childhood (MIM#241510); Hypophosphatasia, infantile (MIM#241500)) PMID:19500388 PMID:23688511
- GCH1 (GTP cyclohydrolase 1): green, (biallelic; Dystonia, DOPA-responsive, with or without hyperphenylalaninaemia, MIM#128230) PMID:10737119 PMID:9667588
- CD40: green, (biallelic; Immunodeficiency with hyper-IgM, type 3, MIM# 606843)
- D2HGDH: green, (biallelic; D-2-hydroxyglutaric aciduria, MIM#600721) PMID:15609246 PMID:16081310
- BCKDHA: green, (biallelic; Maple syrup urine disease, type Ia, MIM# 248600) PMID:7883996 PMID:7672509
- GFM1: green, (biallelic; Combined oxidative phosphorylation deficiency 1, MIM#609060)
- PC: green, (biallelic; Pyruvate carboxylase deficiency (MIM#266150)) PMID:9585612 PMID:12112657
- PLA2G6: green, (biallelic; Neurodegeneration with brain iron accumulation 2B MIM#610217; Infantile neuroaxonal dystrophy 1 MIM#256600) PMID:35803092
- EIF2AK3: green, (biallelic; Wolcott-Rallison syndrome MIM#226980) PMID:10932183 PMID:12960215
- HJV: green, (biallelic; Haemochromatosis, type 2A, MIM#602390)
- LRAT: green, (biallelic; Retinal dystrophy, early-onset severe; Leber congenital amaurosis 14) PMID:11381255 PMID:18055821
- GAA: green, (biallelic; Glycogen storage disease II, MIM#232300) PMID:25103075 PMID:27365701
- FANCF: green, (biallelic; Fanconi anaemia, complementation group F, MIM#603467) PMID:10615118 PMID:31288759
- FUCA1: green, (biallelic; Fucosidosis, MIM# 230000)
- NEB: green, (biallelic; Arthrogryposis multiplex congenita 6 (MIM#619334); Nemaline myopathy 2, autosomal recessive (MIM#256030)) PMID:27228465 PMID:10051637
- NGLY1: green, (biallelic; Congenital disorder of deglycosylation, MIM#615273) PMID:24651605 PMID:27388694
- LAMC2: green, (biallelic; Epidermolysis bullosa, junctional 3B, severe MIM #619786; Epidermolysis bullosa, junctional 3A, intermediate MIM #619785) PMID:32017015 PMID:11810295
- LAMB1: green, (biallelic; Lissencephaly 5 MIM#615191) PMID:23472759 PMID:25925986
- COL4A5: green, (x-linked; Alport syndrome 1, X-linked, MIM#301050) PMID:36531881 PMID:19965530
- SMN1: green, (biallelic; Spinal muscular atrophy-1, MIM# 253300, MONDO:0009669) PMID:7813012 PMID:23788250
- RPE65: green, (biallelic; Retinitis pigmentosa 20, MIM#613794; Leber congenital amaurosis 2, MIM#204100)
- CC2D2A: green, (biallelic; COACH syndrome, MIM#216360; Joubert syndrome 9, MIM#612285) PMID:18387594 PMID:18950740
- CLCN7: green, (biallelic; Osteopetrosis, autosomal recessive 4, MIM#611490) PMID:19507210 PMID:11207362
- SC5D: green, (biallelic; Lathosterolosis, MIM#607330) PMID:17853487 PMID:12189593
- DCAF17 (DDB1 and CUL4 associated factor 17): green, (biallelic; Woodhouse-Sakati syndrome MIM#241080) PMID:28542792 PMID:38320940
- SLC25A15: green, (biallelic; Hyperornithinemia-hyperammonemia-homocitrullinemia syndrome MIM#238970) PMID:10369256 PMID:19242930
- ACAD9 (acyl-CoA dehydrogenase family member 9): green, (biallelic; Mitochondrial complex I deficiency, nuclear type 20 (MIM#611126)) PMID:30025539 PMID:26475292
- GDF5 (growth differentiation factor 5): green, (biallelic; Acromesomelic dysplasia 2A MIM#200700; Acromesomelic dysplasia 2B MIM#228900) PMID:33333243 PMID:20683927
- RNASEH2B: green, (biallelic; Aicardi-Goutieres syndrome 2 MIM#610181) PMID:16845400 PMID:33307271
- SLC52A3: green, (biallelic; Brown-Vialetto-Van Laere syndrome 1, MIM#211530) PMID:20206331 PMID:26976849
- GLE1: green, (biallelic; Congenital arthrogryposis with anterior horn cell disease, MIM #611890; Lethal congenital contracture syndrome 1, MIM #253310) PMID:18204449 PMID:22357925
- TMEM237 (transmembrane protein 237): green, (biallelic; Joubert syndrome 14, MIM#614424) PMID:22152675 PMID:22152675
- PKHD1: green, (biallelic; Polycystic kidney disease 4, with or without hepatic disease MIM#263200) PMID:28375157 PMID:21945273
- HBB: green, (biallelic; Sickle cell anaemia, MIM# 603903)
- SLC19A2: green, (biallelic; Thiamine-responsive megaloblastic anemia syndrome, MIM#249270) PMID:10391221 PMID:19643445
- PIGN: green, (biallelic; Multiple congenital anomalies-hypotonia-seizures syndrome 1,MIM#614080) PMID:21493957 PMID:24253414
- TF: green, (biallelic; Atransferrinaemia MIM#209300) PMID:32028041
- TBCD: green, (biallelic; Encephalopathy, progressive, early-onset, with brain atrophy and thin corpus callosum, MIM#617193) PMID:27666374 PMID:27666370
- MKS1: green, (biallelic; Bardet-Biedl syndrome 13 MIM#615990; Joubert syndrome 28 MIM#617121) PMID:17377820 PMID:24886560
- ARX: green, (x-linked; Epileptic encephalopathy, early infantile, 1 MIM#308350; Hydranencephaly with abnormal genitalia MIM#300215) PMID:14722918 PMID:12379852
- HSD17B4: green, (biallelic; D-bifunctional protein deficiency, MIM#261515)
- BBS1: green, (biallelic; Bardet-Biedl syndrome 1, MIM# 209900) PMID:20177705 PMID:15637713
- NDP: green, (x-linked; Norrie disease, MIM# 310600) PMID:23444378 PMID:8268931
- CHRNG: green, (biallelic; Escobar syndrome (MIM# 265000); Multiple pterygium syndrome, lethal type, (MIM# 253290)) PMID:16826520 PMID:16826531
- TYR: green, (biallelic; Oculocutaneous albinism type 1 (MONDO:0018135); Albinism, oculocutaneous, type IA, MIM#203100) PMID:30868138 PMID:37053367
- LMBRD1: green, (biallelic; Methylmalonic aciduria and homocystinuria, cblF type, MIM#277380) PMID:19136951
- ATP6V1B1: green, (biallelic; Distal renal tubular acidosis 2 with progressive sensorineural hearing loss, MIM# 267300)
- SLC26A2 (solute carrier family 26 member 2): green, (biallelic; Achondrogenesis Ib MIM#600972; Atelosteogenesis, type II MIM#256050) PMID:20301483 PMID:20301689
- LYST: green, (biallelic; Chediak-Higashi syndrome MIM#214500) PMID:8896560 PMID:9215680
- IL7R: green, (biallelic; severe combined immunodeficiency 104 MIM#608971)
- MTM1: green, (x-linked; Myopathy, centronuclear, X-linked MIM#310400) PMID:10790201
- PET100: green, (biallelic; Mitochondrial complex IV deficiency, nuclear type 12, MIM# 619055)
- MMACHC: green, (biallelic; Methylmalonic aciduria and homocystinuria, cblC type MIM#277400) PMID:20301503
- HYLS1: green, (biallelic; Hydrolethalus syndrome (MIM#236680); Ciliopathy) PMID:15843405 PMID:18648327
- RAB3GAP2: green, (biallelic; Warburg micro syndrome MONDO:0016649) PMID:16532399 PMID:20967465
- ETFA: green, (biallelic; Glutaric acidemia IIA, MIM# 231680) PMID:31904027
- PCCA: green, (biallelic; Propionicacidaemia, MIM#606054) PMID:17966092 PMID:10101253
- TMEM231: green, (biallelic; Joubert syndrome 20, MIM#614970; Meckel syndrome 11, MIM#615397) PMID:23012439 PMID:23349226
- FAH: green, (biallelic; Tyrosinaemia, type I, MIM# 276700) PMID:8253378 PMID:1401056
- CTSK: green, (biallelic; Pycnodysostosis MIM#265800) PMID:33151655
- GPR143: red, (x-linked; Nystagmus 6, congenital, X-linked, MIM#300814; Ocular albinism, type I, Nettleship-Falls type, MIM#300500) PMID:30555098 PMID:29761529
- ITGB4 (integrin subunit beta 4): green, (biallelic; Epidermolysis bullosa, junctional 5B, with pyloric atresia, MIM#226730) PMID:32017015 PMID:11328943
- AGK (acylglycerol kinase): green, (biallelic; Sengers syndrome, MIM#212350)
- DNAAF19: green, (biallelic; Primary ciliary dyskinesia-17, MIM # 614679) PMID:22581229 PMID:32447765
- DOCK6: green, (biallelic; Adams-Oliver syndrome 2, MIM# 614219) PMID:21820096 PMID:23522784
- CASQ2: green, (biallelic; Ventricular tachycardia, catecholaminergic polymorphic, 2 (MIM#611938)) PMID:34012068
- BLM: green, (biallelic; Bloom Syndrome MIM# 210900) PMID:17407155 PMID:9285778
- HMGCL: green, (biallelic; HMG-CoA lyase deficiency, MIM# 246450)
- ERCC6: green, (biallelic; Cockayne spectrum with or without cerebrooculofacioskeletal syndrome MONDO:0100506) PMID:20301516
- PEX10: green, (biallelic; Peroxisome biogenesis disorder 6A (Zellweger) MIM#614870; Peroxisome biogenesis disorder 6B MIM#614871) PMID:10862081 PMID:21031596
- SERPINH1: green, (biallelic; Osteogenesis imperfecta, type X, MIM# 613848; Osteogenesis imperfecta type 10, MONDO:0013459) PMID:20188343 PMID:25510505
- CPT1A: green, (biallelic; CPT deficiency, hepatic, type IA, MIM#255120) PMID:12189492 PMID:25778941
- LZTFL1: green, (biallelic; Bardet-Biedl syndrome 17 MIM#615994; MONDO:0014445) PMID:22510444 PMID:23692385
- ALDH5A1: green, (biallelic; Succinic semialdehyde dehydrogenase deficiency, MIM# 271980) PMID:9683595 PMID:14635103
- PIGT: green, (biallelic; Multiple congenital anomalies-hypotonia-seizures syndrome 3, MIM# 615398, MONDO:0014165) PMID:30976099 PMID:25943031
- SLC12A6: green, (biallelic; Agenesis of the corpus callosum with peripheral neuropathy, MIM#218000) PMID:34706912
- UPF3B (UPF3B regulator of nonsense mediated mRNA decay): green, (x-linked; Intellectual developmental disorder, X-linked syndromic 14 MIM#300676) PMID:26012578 PMID:38318947
- VPS13B: green, (biallelic; Cohen syndrome, MIM# 216550) PMID:37692084 PMID:19533689
- ADGRV1: green, (biallelic; Usher syndrome, type 2C, MIM# 605472) PMID:19357117
- SLC17A5: green, (biallelic; Sialic acid storage disorder, infantile (MIM#269920)) PMID:10947946 PMID:5516337
- DGUOK: green, (biallelic; Mitochondrial DNA depletion syndrome 3 (hepatocerebral type), MIM# 251880; Portal hypertension, noncirrhotic, 1, MIM# 617068) PMID:12874104 PMID:15887277
- CC2D1A: green, (biallelic; Intellectual developmental disorder, autosomal recessive 3, MIM# 608443) PMID:25066123
- PGAP2: green, (biallelic; Hyperphosphatasia with impaired intellectual development syndrome 3, MIM#614207) PMID:23561846 PMID:23561847
- LCA5: green, (biallelic; Leber congenital amaurosis 5, MIM# 604537) PMID:10631161 PMID:12642313
- DKC1: green, (x-linked; Dyskeratosis congenita, X-linked MIM#305000) PMID:20301779
- INVS: green, (biallelic; Nephronophthisis 2, infantile, (MIM#602088))
- DBT: green, (biallelic; Maple syrup urine disease, type II, MIM#248600)
- SAMHD1: green, (biallelic; Aicardi-Goutieres syndrome 5, MIM# 612952)
- PUS1: green, (biallelic; Myopathy, lactic acidosis, and sideroblastic anaemia 1, MIM# 600462) PMID:25227147 PMID:17056637
- LDLRAP1: green, (biallelic; Familial hypercholesterolemia 4, MIM#603813) PMID:4351242
- FANCI: green, (biallelic; Fanconi anaemia, complementation group I, MIM#609053) PMID:17452773 PMID:20301575
- NPC1: green, (biallelic; Niemann-Pick disease, type C1, MIM#257220) PMID:11333381 PMID:26910362
- SERAC1: green, (biallelic; 3-methylglutaconic aciduria with deafness, encephalopathy, and Leigh-like syndrome, MIM# 614739) PMID:19015156 PMID:23355087
- CPLANE1: green, (biallelic; Joubert syndrome 17, MIM# 614615; Orofaciodigital syndrome VI, MIM# 277170) PMID:22425360 PMID:24178751
- POLG (DNA polymerase gamma, catalytic subunit): green, (biallelic; Mitochondrial DNA depletion syndrome 4A (Alpers type), MIM# 203700; Mitochondrial DNA depletion syndrome 4B (MNGIE type), MIM#613662)
- NDRG1 (N-myc downstream regulated 1): green, (biallelic; Charcot-Marie-Tooth disease, type 4D MIM#601455)
- SLC45A2: green, (biallelic; Albinism, oculocutaneous, type IV MIM#606574) PMID:11574907 PMID:14722913
- CLN8: green, (biallelic; Ceroid lipofuscinosis, neuronal, 8, MIM# 600143)
- AGXT: green, (biallelic; Hyperoxaluria, primary, type 1 MIM #259900) PMID:2039493 PMID:19479957
- COL4A3: green, (biallelic; Alport syndrome 3b, autosomal recessive MIM#620536; MONDO:0957811) PMID:24052634 PMID:35419377
- PRDM5: green, (biallelic; Brittle cornea syndrome 2, MIM#614170) PMID:14679583 PMID:22122778
- GAMT: green, (biallelic; Cerebral creatine deficiency syndrome 2 (MIM#612736)) PMID:33996490 PMID:38469086
- MMADHC: green, (biallelic; Homocystinuria, cblD type, variant 1 MIM#277410; Methylmalonic aciduria and homocystinuria, cblD type MIM#277410) PMID:33552904
- NDUFS6: green, (biallelic; Mitochondrial complex I deficiency, nuclear type 9 (MIM#618232)) PMID:15372108 PMID:19259137
- RAG1: green, (biallelic; Alpha/beta T-cell lymphopenia with gamma/delta T-cell expansion, severe cytomegalovirus infection, and autoimmunity MIM# 609889; Combined cellular and humoral i)
- SYN1: green, (x-linked; Epilepsy, X-linked 1, with variable learning disabilities and behavior disorders, MIM#300491; Intellectual developmental disorder, X-linked 50, MIM#300115) PMID:14985377 PMID:21441247
- RNASEH2A: green, (biallelic; Aicardi-Goutieres syndrome 4 MIM#610333; RNASEH2A-related type 1 interferonopathy MONDO:0700259) PMID:15870678 PMID:25604658
- POLR3B (RNA polymerase III subunit B): green, (biallelic; Leukodystrophy, hypomyelinating, 8, with or without oligodontia and/or hypogonadotropic hypogonadism,MIM#614381) PMID:27512013 PMID:23355746
- ARSB: green, (biallelic; Mucopolysaccharidosis type VI (Maroteaux-Lamy), MIM# 253200) PMID:11668612 PMID:31142378
- GNPTAB: green, (biallelic; Mucolipidosis III alpha/beta MIM#252600; Mucolipidosis II alpha/beta MIM#252500)
- ABCA12: green, (biallelic; Ichthyosis, congenital, autosomal recessive 4A, 601277 (3))
- HSD17B10 (hydroxysteroid 17-beta dehydrogenase 10): green, (x-linked; HSD10 mitochondrial disease, MIM#300438) PMID:38841322 PMID:22127393
- CD40LG (CD40 ligand): green, (x-linked; Immunodeficiency, X-linked, with hyper-IgM MIM# 308230) PMID:7679801 PMID:7679206
- SLC19A3: green, (biallelic; Thiamine metabolism dysfunction syndrome 2 (biotin- or thiamine-responsive encephalopathy type 2), MIM# 607483) PMID:15871139 PMID:19387023
- SH3TC2: green, (biallelic; Charcot-Marie-Tooth disease, type 4C MIM#601596)
- RYR1: green, (biallelic; Central core disease (MIM#117000); Minicore myopathy with external ophthalmoplegia (MIM#255320))
- DNAH5: green, (biallelic; Ciliary dyskinesia, primary, 3, with or without situs inversus MIM#608644) PMID:16627867 PMID:11788826
- NPHP1: green, (biallelic; Nephronophthisis 1, juvenile MIM#256100; Joubert syndrome 4 MIM#609583)
- TTC7A: green, (biallelic; Gastrointestinal defects and immunodeficiency syndrome, 243150 (3)) PMID:28936210 PMID:30553809
- EIF2B5 (eukaryotic translation initiation factor 2B subunit epsilon): green, (biallelic; Leukoencephalopathy with vanishing white matter 5, with or without ovarian failure (MIM#620315)) PMID:20975056 PMID:37674283
- VPS45 (vacuolar protein sorting 45 homolog): green, (biallelic; Neutropaenia, severe congenital, 5, autosomal recessive, MIM# 615285) PMID:30294941
- SEPSECS: green, (biallelic; Pontocerebellar hypoplasia type 2D, MIM# 613811) PMID:12920088 PMID:29464431
- FKTN: green, (biallelic; Muscular dystrophy-dystroglycanopathy MONDO:0018276) PMID:9690476 PMID:19017726
- ETHE1: green, (biallelic; Ethylmalonic encephalopathy, MIM#602473) PMID:14732903 PMID:28933811
- CYP11B2: green, (biallelic; Hypoaldosteronism, congenital, due to CMO I deficiency MIM#203400; Hypoaldosteronism, congenital, due to CMO II deficiency MIM#610600) PMID:8439335 PMID:9360501
- PTS: green, (biallelic; Hyperphenylalaninemia, BH4-deficient, A, MIM# 261640; BH4-deficient hyperphenylalaninemia A, MONDO:0009863) PMID:36583021 PMID:36212127
- LPL: green, (biallelic; Lipoprotein lipase deficiency MIM#238600)
- USP9X: green, (x-linked; Intellectual developmental disorder, X-linked 99, MIM#300919) PMID:31443933 PMID:26833328
- AGA (aspartylglucosaminidase): green, (biallelic; Aspartylglucosaminuria, MIM# 208400, MONDO:0008830) PMID:1703489 PMID:1904874
- POMT2: green, (biallelic; Muscular dystrophy-dystroglycanopathy (congenital with brain and eye anomalies), type A, 2, MIM# 613150; Muscular dystrophy-dystroglycanopathy (congenital with ) PMID:17923109 PMID:24183756
- CEP152: green, (biallelic; Microcephaly 9, primary, autosomal recessive, MIM# 614852; MONDO:0013923) PMID:20598275 PMID:22775483
- AARS2: green, (biallelic; Combined oxidative phosphorylation deficiency 8, 614096 (3))
- LIG4: green, (biallelic; LIG4 syndrome, MIM# 606593 DNA ligase IV deficiency, MONDO:0011686) PMID:16088910 PMID:9823897
- TCTN2: green, (biallelic; Joubert syndrome 24, MIM# 616654; MONDO:0014724) PMID:21462283 PMID:32655147
- MFN2: green, (biallelic; Lipomatosis, multiple symmetric, with or without peripheral neuropathy, MIM# 151800) PMID:15064763 PMID:15549395
- HGSNAT: green, (biallelic; Mucopolysaccharidosis type IIIC (Sanfilippo C), MIM#252930; Retinitis pigmentosa 73, MIM#616544) PMID:32770643
- BTK: green, (x-linked; Agammaglobulinemia, X-linked 1 MIM#300755; Bruton-type agammaglobulinemia MONDO:0010421) PMID:8013627 PMID:7849697
- PCDH15: green, (biallelic; Usher syndrome, type 1F, MIM# 602083) PMID:11398101 PMID:11487575
- ZNF711: green, (x-linked; Intellectual developmental disorder, X-linked 97, MIM# 300803)
- CLRN1: green, (biallelic; Usher syndrome, type 3A, MIM#276902) PMID:23304067 PMID:35481838
- MESP2: green, (biallelic; Spondylocostal dysostosis 2, MIM #608681) PMID:18485326 PMID:15122512
- ALDH18A1: green, (biallelic; Cutis laxa, autosomal recessive, type IIIA (MIM#219150); Spastic paraplegia 9B, autosomal recessive (MIM#616586)) PMID:24913064 PMID:18478038
- CYBB: green, (x-linked; Chronic granulomatous disease, X-linked, MIM#306400) PMID:2556453 PMID:1710153
- GNS: green, (biallelic; Mucopolysaccharidosis type IIID, MIM# 252940; Sanfilippo syndrome type D, MONDO:0009658) PMID:31536183
- TPP1: green, (biallelic; Ceroid lipofuscinosis, neuronal, 2 MIM#204500; Spinocerebellar ataxia, autosomal recessive 7 MIM#609270) PMID:31283065
- OPA1 (OPA1 mitochondrial dynamin like GTPase): green, (biallelic; Behr syndrome, MIM#210000) PMID:25012220
- ASNS: green, (biallelic; Asparagine synthetase deficiency, MIM#615574) PMID:24139043 PMID:27469131
- RPGRIP1L: green, (biallelic; Joubert syndrome 7, MIM# 611560; Meckel syndrome 5, MIM# 611561) PMID:17558409 PMID:17558407
- GBE1: green, (biallelic; Glycogen storage disease IV, MIM#232500)
- DNAI1: green, (biallelic; Ciliary dyskinesia, primary, 1, with or without situs inversus, MIM# 244400) PMID:10577904 PMID:11231901
- OTC: green, (x-linked; Ornithine transcarbamylase deficiency, MIM# 311250) PMID:26059767 PMID:31441224
- PEPD: green, (biallelic; Prolidase deficiency, MIM# 170100) PMID:32455636 PMID:19308961
- ADA: green, (biallelic; Severe combined immunodeficiency due to ADA deficiency MIM#102700; Adenosine deaminase deficiency, partial MIM#102700) PMID:20301656 PMID:8673127
- KDM5C (lysine demethylase 5C): green, (x-linked; Intellectual developmental disorder, X-linked syndromic, Claes-Jensen type; MIM#300534) PMID:15586325 PMID:32279304
- WHRN: green, (biallelic; Usher syndrome, type 2D MIM#611383) PMID:26307081 PMID:26338283
- MED12: green, (x-linked; MED12-related intellectual disability syndrome, MONDO:0100000) PMID:33244166 PMID:32174975
- KIF7: green, (biallelic; Al-Gazali-Bakalinova syndrome MIM#607131; Hydrolethalus syndrome 2 MIM#614120) PMID:21552264 PMID:36580738
- DHDDS: green, (biallelic; Congenital disorder of glycosylation, type 1bb, MIM# 621567) PMID:27343064 PMID:21295282
- YARS2: green, (biallelic; Myopathy, lactic acidosis, and sideroblastic anemia 2 MIM#613561) PMID:24430573 PMID:24344687
- ARG1: green, (biallelic; Argininemia MIM# 207800) PMID:26467175 PMID:2365823
- FANCA: green, (biallelic; Fanconi anaemia, complementation group A, MIM# 227650; MONDO:0009215)
- CDH23: green, (biallelic; Usher syndrome, type 1D (MIM#601067)) PMID:33316915
- TOE1: green, (biallelic; Pontocerebellar hypoplasia, type 7 MIM#614969) PMID:28092684 PMID:36738896
- CCBE1: green, (biallelic; Hennekam lymphangiectasia-lymphoedema syndrome 1 MIM#235510) PMID:19935664 PMID:19911200
- ARSA: green, (biallelic; Metachromatic leukodystrophy, MIM# 250100) PMID:25987178 PMID:23348427
- FH (fumarate hydratase): green, (biallelic; Fumarase deficiency, MIM# 606812) PMID:8200987 PMID:20549362
- PHF8: green, (x-linked; Intellectual developmental disorder, X-linked syndromic, Siderius type, MIM#	300263) PMID:35469323 PMID:10398231
- SGSH: green, (biallelic; Mucopolysaccharidosis type IIIA (Sanfilippo A), MIM# 252900; MONDO:0009655) PMID:7493035 PMID:9158154
- CYP17A1: green, (biallelic; 17-alpha-hydroxylase/17,20-lyase deficiency MIM#202110) PMID:2843762 PMID:14671162
- VPS53: green, (biallelic; Pontocerebellar hypoplasia, type 2E, MIM#615851) PMID:12920088 PMID:24577744
- TSHB: green, (biallelic; Hypothyroidism, congenital, nongoitrous 4 MIM#275100) PMID:31384098
- NPHP3: green, (biallelic; Renal-hepatic-pancreatic dysplasia 1 MIM#208540; Meckel syndrome 7 MIM#267010)
- MMAB: green, (biallelic; Methylmalonic aciduria, vitamin B12-responsive, cblB type MIM#251110) PMID:12471062 PMID:24813872
- NARS2: green, (biallelic; Combined oxidative phosphorylation deficiency 24 - MIM#616239, MONDO:0014547) PMID:25385316 PMID:25807530
- MYO5B: green, (biallelic; Cholestasis, progressive familial intrahepatic, 10, MIM#619868; Diarrhea 2, with microvillus atrophy, with or without cholestasis, MIM#251850) PMID:30564347 PMID:29266534
- AIFM1: green, (x-linked; Combined oxidative phosphorylation deficiency 6, 300816; Cowchock syndrome, 310490) PMID:20362274 PMID:22019070
- LHX3: green, (biallelic; Pituitary hormone deficiency, combined, 3 (MIM# 221750)) PMID:30759489
- PFKM: green, (biallelic; Glycogen storage disease VII MIM#232800) PMID:22364848
- CTSC: green, (biallelic; Haim-Munk syndrome MIM#245010; Papillon-Lefevre syndrome MIM#245000)
- RAG2: green, (biallelic; Combined cellular and humoral immune defects with granulomas (MIM#233650); Omenn syndrome (MIM#603554)) PMID:26996199 PMID:30046960
- CTSA: green, (biallelic; Galactosialidosis MIM#256540) PMID:8968752 PMID:18391110
- GPSM2 (G protein signaling modulator 2): green, (biallelic; Chudley-McCullough syndrome MIM#604213) PMID:20602914 PMID:22578326
- F2: green, (biallelic; Hypoprothrombinaemia (MIM#613679)) PMID:23852823
- ST3GAL5: green, (biallelic; Salt and pepper developmental regression syndrome, MIM# 609056) PMID:30691927 PMID:27232954
- SUMF1 (sulfatase modifying factor 1): green, (biallelic; Multiple sulfatase deficiency, MIM#272200) PMID:30896912
- DMD: green, (x-linked; Duchenne muscular dystrophy MIM#310200) PMID:20301298
- ERCC5: green, (biallelic; Cerebrooculofacioskeletal syndrome 3, MIM# 616570; MONDO:0014696) PMID:7951246 PMID:9096355
- SDCCAG8: green, (biallelic; Bardet-Biedl syndrome 16 (MIM# 615993); Senior-Loken syndrome 7 (MIM# 613615)) PMID:22819833 PMID:20835237
- EVC: green, (biallelic; Ellis-van Creveld syndrome, MIM# 225500) PMID:23220543
- HAMP: green, (biallelic; Haemochromatosis, type 2B MIM#613313) PMID:12469120 PMID:12490283
- GDAP1: green, (biallelic; Charcot-Marie-Tooth disease, axonal, type 2K, MIM #607831; Charcot-Marie-Tooth disease, axonal, with vocal cord paresis, MIM #607706) PMID:20301711 PMID:16172208
- MTRR: green, (biallelic; Homocystinuria-megaloblastic anemia, cbl E type, MIM #236270) PMID:20301503 PMID:12555939
